Transcription factor: FOXP4 (forkhead box P4)
Species: Homo sapiens
Database: ChEA3 tissue library, prostate
Content: genes co-expressed with the factor in samples of this tissue

Co-expressed genes (300):
PIP5K1C KMT2B TNRC18 BICRA MAU2 SETD1B ZMIZ2 PRR12 PKD1 NCOR2 PKD1P1 RTEL1-TNFRSF6B MBD6 CABIN1 NISCH TUBGCP6 ARHGEF17 SYMPK BRD4 PKD1P6 LTBP4 SAMD4B NFIC MLLT6 RP11-958N24.1
SEC16A FBRS SIPA1L3 MGRN1 SGSH SNRNP70 SIN3B PTPRS DMWD SRCAP RP11-192H23.4 LENG8 DTX2P1 PLXNB2 TAPBP WHRN GAK PLXNA3 TRPM4 GIGYF1 LRP1 FHIP2B CIC MYO15B ADGRA2
PACS2 ZC3H7B DOCK6 KMT2D TSC2 KDM4B CYB5R3 DLGAP4 PNPLA7 CYBC1 TNS1 ZBTB4 SGSM2 BCAM LRCH4 WNK2 TOM1L2 COL18A1 CICP14 SYT7 AMDHD1 MLXIP TNS2 BOC BBS5
ZC3H4 FBRSL1 MZF1 TBC1D17 TEAD3 EXD3 SH2B1 FBXL8 MAPK8IP3 PTPN23 PRKD2 PACS1 DMPK ZSCAN18 FLNA ANO7 RARA SORBS3 SLC25A42 ARHGAP1 SRF CBX7 MAN2C1 MECP2 CSNK1D
TNXB TOB2 RAB11FIP3 ELN ULK1 CAMSAP3 ATF6B AKT2 EMILIN1 PTOV1 TAF1C TTYH3 ADAMTSL2 ABL1 LMF1 PLXNB1 CTIF CACNA1H PDGFRB SRRM2 AKNA USP20 PRRC2B NECTIN2 EHMT1
RP11-274B21.3 RP11-5A19.5 SYVN1 SEMA4D FBLN1 HSF4 ATN1 TRAPPC12 FZR1 MTCL2 ADAM33 MAN2B2 NPDC1 PLEKHM1P1 MAML1 SNED1 ZBTB47 DNAH1 SUN2 KANK2 PPP6R2 SLC38A9 ZNF423 GRAMD1A ADD1
BAHCC1 EPN1 GTPBP1 SLC27A1 METTL21A HMCN2 EP400 FLYWCH1 IQSEC1 SHANK3 TMEM8B PPP1R12C DNM2 TMEM63A AP5Z1 PKNOX2 NUMBL SYNPO ZNF444 NUCB1 TLN1 PIEZO1 NATD1 JUND GABBR1
NXPH3 CCDC97 CREBBP PIGQ HECTD4 TCF25 IGSF9B EVL TP53INP2 CUX1 ASPSCR1 NEIL1 FNBP1 C15orf40 STAG3L3 ZBTB7A WNK4 ADCY5 SHC2 CHRD FBXW4 HIC1 LTBP3 FAM193B PTP4A3
RAI1 CUL9 ARHGAP33 SEMA4C CYTH2 RP11-1212A22.1 KIAA1755 CAMTA2 IDUA LIMS2 PALM KLHL29 SH3GLB2 PTPRN2 MEGF8 PSD4 GGA1 D2HGDH HDAC4 SIDT2 ERBB2 RREB1 ABR SPEG FOXK1
MOB3A PTGIS LFNG TIMP2 MYO9B FAM193A GGT5 ZZEF1 GALNT17 ZNF592 BRPF3 PER1 PI4KA PML LZTR1 RAPGEF1 ARHGEF1 RABEP2 EVC TMEM198B HCFC1 PHLDB3 ACOX3 RP11-152F13.13 PROB1
SLC12A4 AXIN2 CBFA2T2 SGSM3 RASD2 PDLIM7 FYCO1 PRRC2A SLC12A9 CRTC1 MIDN LA16C-431H6.6 TSPOAP1 TJAP1 CIITA MTMR3 SMTN FAIM2 ZNF335 ZDHHC8 CSAD JUNB CASKIN2 JAK3 SYNGAP1
TBC1D16 AC005077.14 DCHS1 TNRC6C GALNS NLRC5 TMEM120B GLIS2 ZNF862 RANBP3 HDAC7 PI4KAP2 GTF2IP13 ZFHX3 MADD DENND6B PILRB NCKAP5L DIP2A DHX34 AC255361.1 MYO1F SF1 FKRP VMAC
